transmembrane transport
Candidozyma auris, Gene Ontology annotations

The process in which a solute is transported across a lipid bilayer, from one side of a membrane to the other.

Identifier: GO:0055085
Synonyms: membrane transport
Parent terms: is a transport; is a cellular process
Child terms with annotated genes: amino acid transmembrane transport (4); xenobiotic transmembrane transport (5); nucleotide-sugar transmembrane transport (4); polyol transmembrane transport (1); monoatomic ion transmembrane transport (50); vacuolar transmembrane transport (5); phosphate ion transmembrane transport (2); vitamin transmembrane transport (3); oligopeptide transmembrane transport (4); azole transmembrane transport (2); xenobiotic export from cell (10); cytosol to endoplasmic reticulum transport (2); protein transmembrane transport (3); urea transmembrane transport (2); phytochelatin transmembrane transport (1); ammonium transmembrane transport (3); purine-containing compound transmembrane transport (1); pyrimidine-containing compound transmembrane transport (1); import across plasma membrane (17); export across plasma membrane (13); cytosol to Golgi apparatus transport (1); nucleoside transmembrane transport (2); nucleotide transmembrane transport (1); carboxylic acid transmembrane transport (8); mitochondrial transmembrane transport (2)
Aspect: biological process
Evidence codes: IEA electronic annotation

Genes annotated directly: acts upstream of or within, IEA (459):
B9J08_000002, B9J08_000003, B9J08_000032, B9J08_000033, B9J08_000093, B9J08_000172, B9J08_000231, B9J08_000301, B9J08_000321, B9J08_000342, B9J08_000347, B9J08_000390, B9J08_000405, B9J08_000449, B9J08_000450, B9J08_000482, B9J08_000494, B9J08_000558, B9J08_000582, B9J08_000607, B9J08_000746, B9J08_000756, B9J08_000759, B9J08_000796, B9J08_000797,
B9J08_000804, B9J08_000853, B9J08_000864, B9J08_000896, B9J08_000982, B9J08_001015, B9J08_001016, B9J08_001017, B9J08_001162, B9J08_001183, B9J08_001185, B9J08_001213, B9J08_001254, B9J08_001293, B9J08_001319, B9J08_001464, B9J08_001487, B9J08_001499, B9J08_001519, B9J08_001521, B9J08_001523, B9J08_001526, B9J08_001527, B9J08_001528, B9J08_001530,
B9J08_001542, B9J08_001559, B9J08_001567, B9J08_001672, B9J08_001673, B9J08_001724, B9J08_001737, B9J08_001832, B9J08_001834, B9J08_001899, B9J08_001952, B9J08_001964, B9J08_001984, B9J08_001998, B9J08_002065, B9J08_002067, B9J08_002080, B9J08_002087, B9J08_002110, B9J08_002186, B9J08_002187, B9J08_002227, B9J08_002232, B9J08_002237, B9J08_002239,
B9J08_002241, B9J08_002242, B9J08_002243, B9J08_002249, B9J08_002250, B9J08_002251, B9J08_002259, B9J08_002274, B9J08_002280, B9J08_002292, B9J08_002297, B9J08_002388, B9J08_002402, B9J08_002456, B9J08_002465, B9J08_002480, B9J08_002481, B9J08_002578, B9J08_002581, B9J08_002583, B9J08_002585, B9J08_002588, B9J08_002646, B9J08_002659, B9J08_002660,
B9J08_002663, B9J08_002666, B9J08_002685, B9J08_002706, B9J08_002795, B9J08_002836, B9J08_002864, B9J08_002886, B9J08_002901, B9J08_002965, B9J08_002974, B9J08_003017, B9J08_003020, B9J08_003036, B9J08_003049, B9J08_003134, B9J08_003190, B9J08_003202, B9J08_003213, B9J08_003323, B9J08_003341, B9J08_003352, B9J08_003413, B9J08_003465, B9J08_003540,
B9J08_003623, B9J08_003643, B9J08_003657, B9J08_003663, B9J08_003690, B9J08_003699, B9J08_003703, B9J08_003734, B9J08_003808, B9J08_003830, B9J08_003832, B9J08_003871, B9J08_003908, B9J08_003921, B9J08_004012, B9J08_004038, B9J08_004040, B9J08_004066, B9J08_004097, B9J08_004099, B9J08_004113, B9J08_004118, B9J08_004140, B9J08_004183, B9J08_004188,
B9J08_004204, B9J08_004243, B9J08_004264, B9J08_004324, B9J08_004365, B9J08_004427, B9J08_004429, B9J08_004430, B9J08_004436, B9J08_004448, B9J08_004452, B9J08_004472, B9J08_004473, B9J08_004474, B9J08_004475, B9J08_004479, B9J08_004494, B9J08_004513, B9J08_004533, B9J08_004537, B9J08_004538, B9J08_004539, B9J08_004544, B9J08_004545, B9J08_004560,
B9J08_004562, B9J08_004573, B9J08_004584, B9J08_004593, B9J08_004602, B9J08_004633, B9J08_004662, B9J08_004690, B9J08_004692, B9J08_004725, B9J08_004735, B9J08_004745, B9J08_004797, B9J08_004829, B9J08_004830, B9J08_004889, B9J08_004893, B9J08_004898, B9J08_004913, B9J08_004927, B9J08_004944, B9J08_004960, B9J08_005025, B9J08_005103, B9J08_005124,
B9J08_005138, B9J08_005162, B9J08_005168, B9J08_005172, B9J08_005289, B9J08_005322, B9J08_005323, B9J08_005345, B9J08_005375, B9J08_005441, B9J08_005512, B9J08_005526, B9J08_005564, B9J08_005568, B9J08_005570, B9J08_005571, B9J08_005572, CCH1, CDR2, CDR4, CJI97_000009, CJI97_000010, CJI97_000040, CJI97_000098, CJI97_000172,
CJI97_000174, CJI97_000232, CJI97_000263, CJI97_000301, CJI97_000321, CJI97_000342, CJI97_000347, CJI97_000368, CJI97_000390, CJI97_000405, CJI97_000434, CJI97_000449, CJI97_000450, CJI97_000482, CJI97_000494, CJI97_000504, CJI97_000560, CJI97_000561, CJI97_000584, CJI97_000609, CJI97_000747, CJI97_000797, CJI97_000798, CJI97_000805, CJI97_000849,
CJI97_000882, CJI97_000914, CJI97_000956, CJI97_001001, CJI97_001014, CJI97_001026, CJI97_001035, CJI97_001036, CJI97_001037, CJI97_001076, CJI97_001077, CJI97_001078, CJI97_001081, CJI97_001083, CJI97_001085, CJI97_001105, CJI97_001117, CJI97_001140, CJI97_001176, CJI97_001242, CJI97_001285, CJI97_001312, CJI97_001352, CJI97_001393, CJI97_001421,
CJI97_001423, CJI97_001444, CJI97_001536, CJI97_001551, CJI97_001556, CJI97_001595, CJI97_001613, CJI97_001635, CJI97_001718, CJI97_001762, CJI97_001767, CJI97_001779, CJI97_001780, CJI97_001782, CJI97_001785, CJI97_001786, CJI97_001792, CJI97_001793, CJI97_001794, CJI97_001802, CJI97_001817, CJI97_001823, CJI97_001835, CJI97_001840, CJI97_001933,
CJI97_001987, CJI97_002000, CJI97_002008, CJI97_002009, CJI97_002023, CJI97_002024, CJI97_002122, CJI97_002125, CJI97_002127, CJI97_002149, CJI97_002169, CJI97_002174, CJI97_002189, CJI97_002256, CJI97_002258, CJI97_002270, CJI97_002271, CJI97_002278, CJI97_002299, CJI97_002334, CJI97_002335, CJI97_002465, CJI97_002493, CJI97_002495, CJI97_002560,
CJI97_002597, CJI97_002616, CJI97_002625, CJI97_002626, CJI97_002639, CJI97_002699, CJI97_002712, CJI97_002713, CJI97_002716, CJI97_002719, CJI97_002737, CJI97_002759, CJI97_002850, CJI97_002891, CJI97_002942, CJI97_002957, CJI97_002975, CJI97_003036, CJI97_003045, CJI97_003073, CJI97_003091, CJI97_003108, CJI97_003261, CJI97_003273, CJI97_003288,
CJI97_003398, CJI97_003416, CJI97_003427, CJI97_003476, CJI97_003488, CJI97_003539, CJI97_003591, CJI97_003617, CJI97_003696, CJI97_003718, CJI97_003732, CJI97_003734, CJI97_003738, CJI97_003765, CJI97_003774, CJI97_003778, CJI97_003793, CJI97_003808, CJI97_003848, CJI97_003880, CJI97_003905, CJI97_003906, CJI97_003943, CJI97_003984, CJI97_003986,
CJI97_004011, CJI97_004042, CJI97_004113, CJI97_004134, CJI97_004165, CJI97_004176, CJI97_004181, CJI97_004203, CJI97_004247, CJI97_004268, CJI97_004308, CJI97_004327, CJI97_004387, CJI97_004428, CJI97_004491, CJI97_004494, CJI97_004500, CJI97_004512, CJI97_004555, CJI97_004559, CJI97_004563, CJI97_004622, CJI97_004623, CJI97_004655, CJI97_004677,
CJI97_004707, CJI97_004726, CJI97_004760, CJI97_004762, CJI97_004790, CJI97_004819, CJI97_004850, CJI97_004859, CJI97_004868, CJI97_004890, CJI97_004892, CJI97_004907, CJI97_004908, CJI97_004913, CJI97_004914, CJI97_004915, CJI97_004919, CJI97_004958, CJI97_004972, CJI97_004976, CJI97_004977, CJI97_004978, CJI97_004979, CJI97_004982, CJI97_004997,
CJI97_005011, CJI97_005028, CJI97_005044, CJI97_005108, CJI97_005109, CJI97_005187, CJI97_005222, CJI97_005246, CJI97_005252, CJI97_005256, CJI97_005293, CJI97_005373, CJI97_005405, CJI97_005406, CJI97_005428, CJI97_005443, CJI97_005486, CJI97_005575, CJI97_005594, CJI97_005607, CJI97_005618, CJI97_005620, CJI97_005621, CJI97_005622, CJI97_005648,
FCY2, GNP2, MAL31, MDR2, RDC3, SNQ2, STE6, TPO3, YHD3

Further genes annotated to more specific terms (56):
B9J08_000020, B9J08_000258, B9J08_000418, B9J08_000434, B9J08_000436, B9J08_000473, B9J08_000517, B9J08_000831, B9J08_000867, B9J08_001005, B9J08_001150, B9J08_001241, B9J08_001360, B9J08_001677, B9J08_001701, B9J08_001784, B9J08_001804, B9J08_001856, B9J08_001893, B9J08_001929, B9J08_002108, B9J08_002146, B9J08_002173, B9J08_002199, B9J08_002464,
B9J08_002699, B9J08_002725, B9J08_002815, B9J08_002855, B9J08_002954, B9J08_003002, B9J08_003508, B9J08_003518, B9J08_003527, B9J08_003529, B9J08_003537, B9J08_003720, B9J08_003776, B9J08_004439, B9J08_004825, B9J08_004933, B9J08_005221, B9J08_005285, B9J08_005509, CDR1, CJI97_000259, CJI97_000866, CJI97_000885, CJI97_000976, CJI97_002517,
CJI97_002683, CJI97_004574, MDR1, PMR1, RPN4, SLY41
